PB131
Homo sapiens, Probes & Drugs

Targets (10):
- HDAC1 (histone deacetylase 1): biochemical pActivity 5.44
- HDAC10 (histone deacetylase 10): biochemical pActivity 6.57
- HDAC5 (histone deacetylase 5): biochemical pActivity 5.73
- HDAC8 (histone deacetylase 8): biochemical pActivity 6.22
- HDAC11 (histone deacetylase 11): biochemical pActivity 5.07
- HDAC6 (histone deacetylase 6): biochemical pActivity 8.74
- HDAC7 (histone deacetylase 7): biochemical pActivity 6.68
- HDAC9 (histone deacetylase 9): biochemical pActivity 6.15
- HDAC3 (histone deacetylase 3): biochemical pActivity 6.25
- HDAC4 (histone deacetylase 4): biochemical pActivity 6.24
